# mitochondrial calcium ion transmembrane transport

Organism: Caenorhabditis elegans
Source: Gene Ontology annotations
Aspect: biological process
Evidence codes: IBA biological aspect of ancestor; IEA electronic annotation; IMP mutant phenotype

The process in which a calcium ion (Ca2+) is transported across a mitochondrial membrane, into or out of the mitochondrion.

Genes annotated directly (5):
- micu-3 (EF-hand domain-containing protein): involved in, IEA
- emre-1 (Essential MCU regulator, mitochondrial): involved in, IMP PMID:27099988
- mcu-1 (Calcium uniporter protein, mitochondrial): involved in, IMP PMID:25313960
- micu-1 (Calcium uptake protein 1 homolog, mitochondrial): involved in, IEA
- letm-1 (Mitochondrial proton/calcium exchanger protein): involved in, IBA

Further genes annotated to more specific terms (2):
K11H12.8, ncx-9

Identifier: GO:0006851
Synonyms: mitochondrial calcium transport
Parent terms: is a calcium ion transmembrane transport
Child terms with annotated genes: calcium import into the mitochondrion (4); calcium export from the mitochondrion (2)
